# GOBP_MODULATION_OF_PROCESS_OF_ANOTHER_ORGANISM

Organism: Mus musculus
Source: MSigDB 2026.2.Mm, GO biological process

modulation of process of another organism

Members (128):
- Cul5 (cullin 5)
- Fbln1 (fibulin 1)
- Smarcb1 (SWI/SNF related BAF chromatin remodeling complex subunit B1)
- Bad (BCL2-associated agonist of cell death)
- Cd74 (CD74 antigen (invariant polypeptide of major histocompatibility complex, class II antigen-associated))
- Trim30a (tripartite motif-containing 30A)
- F2rl1 (F2R like trypsin receptor 1)
- Cfl1 (cofilin 1, non-muscle)
- Pou2f3 (POU domain, class 2, transcription factor 3)
- Hdac1 (histone deacetylase 1)
- Tmem41b (transmembrane protein 41B)
- Ccnt1 (cyclin T1)
- Rad50 (RAD50 double strand break repair protein)
- Ccl5 (C-C motif chemokine ligand 5)
- Trim26 (tripartite motif-containing 26)
- Card9 (caspase recruitment domain family, member 9)
- Ifng (interferon gamma)
- Pcx (pyruvate carboxylase)
- Ppp1r15a (protein phosphatase 1, regulatory subunit 15A)
- Zdhhc8 (zinc finger, DHHC domain containing 8)
- Napepld (N-acyl phosphatidylethanolamine phospholipase D)
- Taf11 (TATA-box binding protein associated factor 11)
- Trim59 (tripartite motif-containing 59)
- Stom (stomatin)
- Rab5a (RAB5A, member RAS oncogene family)
- Cav2 (caveolin 2)
- Hmga2 (high mobility group AT-hook 2)
- Muc2 (mucin 2)
- Rock2 (Rho-associated coiled-coil containing protein kinase 2)
- Eif2ak4 (eukaryotic translation initiation factor 2 alpha kinase 4)
- Ep300 (E1A binding protein p300)
- Fasn (fatty acid synthase)
- Lrrc19 (leucine rich repeat containing 19)
- Ccl8 (C-C motif chemokine ligand 8)
- Ciita (class II transactivator)
- Ifitm3 (interferon induced transmembrane protein 3)
- Apoe (apolipoprotein E)
- Trim8 (tripartite motif-containing 8)
- Cxcl5 (C-X-C motif chemokine ligand 5)
- Nlrp6 (NLR family, pyrin domain containing 6)
- Tbc1d20 (TBC1 domain family, member 20)
- Snx3 (sorting nexin 3)
- Smc5 (structural maintenance of chromosomes 5)
- St6galnac1 (ST6 (alpha-N-acetyl-neuraminyl-2,3-beta-galactosyl-1,3)-N-acetylgalactosaminide alpha-2,6-sialyltransferase 1)
- Cdc42 (cell division cycle 42)
- Igf2r (insulin-like growth factor 2 receptor)
- Mre11a (MRE11A homolog A, double strand break repair nuclease)
- Zfp639 (zinc finger protein 639)
- Camp (cathelicidin antimicrobial peptide)
- Tardbp (TAR DNA binding protein)
- Pik3c3 (phosphatidylinositol 3-kinase catalytic subunit type 3)
- Trim31 (tripartite motif-containing 31)
- Smarca4 (SWI/SNF related, matrix associated, actin dependent regulator of chromatin, subfamily a, member 4)
- Vapa (vesicle-associated membrane protein, associated protein A)
- Tmeff1 (transmembrane protein with EGF-like and two follistatin-like domains 1)
- Gsn (gelsolin)
- Ddx56 (DEAD box helicase 56)
- Jun (Jun proto-oncogene, AP-1 transcription factor subunit)
- Hspa8 (heat shock protein family A (Hsp70) member 8)
- Hpn (hepsin)
- Ccl3 (C-C motif chemokine ligand 3)
- Trim11 (tripartite motif-containing 11)
- Eea1 (early endosome antigen 1)
- Epg5 (ectopic P-granules 5 autophagy tethering factor)
- Snw1 (SNW domain containing 1)
- Trim56 (tripartite motif-containing 56)
- Eef1a1 (eukaryotic translation elongation factor 1 alpha 1)
- Fbxl2 (F-box and leucine-rich repeat protein 2)
- Nucks1 (nuclear casein kinase and cyclin-dependent kinase substrate 1)
- Fcnb (ficolin B)
- Smc6 (structural maintenance of chromosomes 6)
- Rrp1b (ribosomal RNA processing 1B)
- Vapb (vesicle-associated membrane protein, associated protein B and C)
- Ifitm2 (interferon induced transmembrane protein 2)
- Trim25 (tripartite motif-containing 25)
- Rest (RE1-silencing transcription factor)
- Ythdc2 (YTH domain containing 2)
- Ltf (lactotransferrin)
- Lef1 (lymphoid enhancer binding factor 1)
- Ppara (peroxisome proliferator activated receptor alpha)
- Trim10 (tripartite motif-containing 10)
- Psmc3 (proteasome (prosome, macropain) 26S subunit, ATPase 3)
- Cx3cr1 (C-X3-C motif chemokine receptor 1)
- Trim30c (tripartite motif-containing 30C)
- Mid2 (midline 2)
- Znrd2 (zinc ribbon domain containing 2)
- Trim5 (tripartite motif-containing 5)
- Nbn (nibrin)
- Sp1 (trans-acting transcription factor 1)
- Tfap4 (transcription factor AP4)
- Chd1 (chromodomain helicase DNA binding protein 1)
- Apcs (amyloid P component, serum)
- Cdk9 (cyclin dependent kinase 9)
- Fmr1 (fragile X messenger ribonucleoprotein 1)
- Prf1 (perforin 1 (pore forming protein))
- Galp (galanin-like peptide)
- Prkn (parkin RBR E3 ubiquitin protein ligase)
- Csf1r (colony stimulating factor 1 receptor)
- Nod2 (nucleotide-binding oligomerization domain containing 2)
- Ifitm6 (interferon induced transmembrane protein 6)
- Sprr2a1 (small proline-rich protein 2A1)
- Slpi (secretory leukocyte peptidase inhibitor)
- Ifitm7 (interferon induced transmembrane protein 7)
- Ptx3 (pentraxin related gene)
- Ccnk (cyclin K)
- Zc3h12a (zinc finger CCCH type containing 12A)
- Inpp5k (inositol polyphosphate 5-phosphatase K)
- Bcl2l11 (BCL2 like 11)
- Asb3 (ankyrin repeat and SOCS box-containing 3)
- Trim30d (tripartite motif-containing 30D)
- Phb1 (prohibitin 1)
- Ctdp1 (CTD phosphatase subunit 1)
- Trim12c (tripartite motif-containing 12C)
- Pomc (pro-opiomelanocortin-alpha)
- Paip1 (polyadenylate binding protein-interacting protein 1)
- Ppib (peptidylprolyl isomerase B)
- Pi4ka (phosphatidylinositol 4-kinase alpha)
- Lrrc15 (leucine rich repeat containing 15)
- Ly6e (lymphocyte antigen 6 family member E)
- Zdhhc9 (zinc finger, DHHC domain containing 9)
- Zdhhc20 (zinc finger, DHHC domain containing 20)
- Arg1 (arginase, liver)
- Frk (fyn-related kinase)
- Zfyve1 (zinc finger, FYVE domain containing 1)
- Rab29 (RAB29, member RAS oncogene family)
- Ifitm1 (interferon induced transmembrane protein 1)
- Pik3c2g (phosphatidylinositol-4-phosphate 3-kinase catalytic subunit type 2 gamma)
- Brd4 (bromodomain containing 4)

Exact source: GO:0035821
